Gene set: Abnormal Outer Hair Cell Stereociliary Bundle Morphology MP:0004527
Species: Mus musculus
Database: Enrichr library MGI Mammalian Phenotype Level 4 2024
Set type: genes associated with a phenotype
Resource: http://www.informatics.jax.org/

Genes (36):
- Actb (actin, beta)
- Adgrv1 (adhesion G protein-coupled receptor V1)
- Atp2b2 (ATPase, Ca++ transporting, plasma membrane 2)
- Atp8b1 (ATPase, class I, type 8B, member 1)
- Bbs1 (Bardet-Biedl syndrome 1)
- Casp3 (caspase 3)
- Cdh23 (cadherin related 23 (otocadherin))
- Cib2 (calcium and integrin binding family member 2)
- Clrn1 (clarin 1)
- Elmod3 (ELMO/CED-12 domain containing 3)
- Espn (espin)
- Espnl (espin-like)
- Gfi1 (growth factor independent 1 transcription repressor)
- Gpsm2 (G-protein signalling modulator 2 (AGS3-like, C. elegans))
- Grxcr1 (glutaredoxin, cysteine rich 1)
- Grxcr2 (glutaredoxin, cysteine rich 2)
- Ildr1 (immunoglobulin-like domain containing receptor 1)
- Lhfpl5 (lipoma HMGIC fusion partner-like 5)
- Mif (macrophage migration inhibitory factor (glycosylation-inhibiting factor))
- Msrb3 (methionine sulfoxide reductase B3)
- Myo7a (myosin VIIA)
- Pax8 (paired box 8)
- Pcdh15 (protocadherin 15)
- Pls1 (plastin 1 (I-isoform))
- Pou4f3 (POU domain, class 4, transcription factor 3)
- Ptprq (protein tyrosine phosphatase receptor type Q)
- Rdx (radixin)
- Rest (RE1-silencing transcription factor)
- Ripor2 (RHO family interacting cell polarization regulator 2)
- Strc (stereocilin)
- Tmc1 (transmembrane channel-like gene family 1)
- Tmprss3 (transmembrane protease, serine 3)
- Tshr (thyroid stimulating hormone receptor)
- Ush1c (USH1 protein network component harmonin)
- Ush1g (USH1 protein network component sans)
- Whrn (whirlin)
